Organism: Homo sapiens
Source: Harmonizome
curated annotations of genes with biological processes

ADAMTS19, BMPR1A, BMPR2, HEY2, TGFBR2, ZFPM1 (tricuspid valve morphogenesis; The process in which the structure of the tricuspid valve is generated and organized. (Gene Ontology, GO_0003186))
CYP1A2, CYP2A13, CYP2W1, CYP3A4, CYP3A5 (mycotoxin metabolic process; The chemical reactions and pathways involving a mycotoxin, any poisonous substance produced by a fungus. (Gene Ontology, GO_0043385))
ALDOB, MLST8, MTOR, RPTOR, TIGAR, TP53 (regulation of pentose-phosphate shunt; Any process that modulates the frequency, rate or extent of the pentose-phosphate shunt, the process in which glucose is oxidized, coupled to NADPH synthesis. (Gene Ontology, GO_0043456))
DIP2A, DIP2B, KLF15, PRKAA1, PRKAA2, SIRT1 (regulation of peptidyl-lysine acetylation; Any process that modulates the frequency, rate or extent of peptidyl-lysine acetylation. (Gene Ontology, GO_2000756))
AQP9, SLC28A1, SLC29A1, SLC29A2, SLC29A3 (pyrimidine nucleobase transport; The directed movement of pyrimidine nucleobases, one of the two classes of nitrogen-containing ring compounds found in DNA and RNA, into, out of or within a cell, or between cells, by means of some agent such as a transporter or pore. (Gene Ontology, GO_0015855))
ADH5, ADH7, ENTPD4, ENTPD7, SOAT1, URAD (small molecule catabolic process; The chemical reactions and pathways resulting in the breakdown of small molecules, any low molecular weight, monomeric, non-encoded molecule. (Gene Ontology, GO_0044282))
CST7, CTSS, FCGR2B, LILRB2, WAS, YTHDF1 (regulation of antigen processing and presentation; Any process that modulates the frequency, rate, or extent of antigen processing and presentation. (Gene Ontology, GO_0002577))
ATIC, GART, PAICS, PFAS ('de novo' XMP biosynthetic process)
SLC25A15, SLC25A2, SLC25A29, SLC7A1, SLC7A2, SLC7A3 (L-ornithine transmembrane transport; The directed movement of L-ornithine across a membrane. (Gene Ontology, GO_1903352))
BIRC2, BIRC3, SLC15A2, SLC15A4, XIAP (regulation of nucleotide-binding domain, leucine rich repeat containing receptor signaling pathway)
ATP1A2, DRD4, GRM7, HTR1A, HTR2C, MAPK8IP2 (behavioral fear response; An acute behavioral change resulting from a perceived external threat. (Gene Ontology, GO_0001662))

Collection: GO Biological Process Annotations 2025
